Factor: Zfp42 (zinc finger protein 42)
Species: Mus musculus
Database: ChIP-Atlas target genes
Method: ChIP-seq peaks within 1 kb of the transcription start site, averaged over public experiments; at most 1,000 genes are listed

Genes ranked by mean peak score (1000):
Washc4, Get1, Bscl2, Sox30, Sugp2, Armc6, C2cd5, Taf5, Dtd2, Slc35f4, Rbsn, Morf4l1, Rab6a, Spdye4b, Rbak, Cep15, Tmem80, Deaf1, Nat10, Zswim1, Fancl, Fmc1, Sspn, Angel2, Tollip,
Lonp1, Catsperd, Epc1, Psmg1, Psma6, BC051142, Ndufb8, Rprd2, Eif4a1, Lrch3, Eral1, Kif17, Cog6, Ncoa5, Alg8, Zfp40, Tmem87b, Spg11, Secisbp2l, Adsl, Selenos, Gpbp1l1, Phf8, Iqch, Aagab,
Pnpla6, Pfn2, Hnrnpa1, Cbx5, Nelfa, Mtpap, Myg1, Mrpl39, Kdm3a, Zbtb40, Prr23a1, E2f6, Anapc10, Abce1, Pole4, Dnajc15, Strn3, Gfpt1, Ap4s1, Ndufb5, Mrpl47, Ddx5, Cep95, Taf4, Phb2,
Emg1, Napepld, Rras2, Sar1b, Rbm39, Mtmr2, Ptpa, Gabpb2, Crat, Zfp518a, Scml2, Cep295, Ubl7, Zfx, Mrpl44, Ndufs2, Sesn1, Cep57l1, Mrpl40, Hira, Ino80, Eef1ece2, Eef1akmt4, Alg3, Zfp961,
Ippk, Ubr4, Slain2, Hnrnpd, Gatd3a, Ubtd1, Mms19, Sdha, Ccdc127, Sumo2, Pyroxd2, Eif2d, Polr1has, Polr1h, Mrpl52, Hlcs, Cacna2d1, Rita1, Ddx54, Sfpq, Prkcsh, Crkl, Odad3, Coa4, Prorsd1,
Gm5617, Rabl6, Mrpl15, Crybg2, Raf1, Kpna6, Topors, Tzmp1, Lactb2, Ikbkg, Fam3a, Wdr43, Ppp1r15b, Pgrmc1, Agpat2, Asmt, Tpm3, Pafah1b2, Mboat2, Swsap1, Smim30, Uspl1, Trir, Sypl1, Tmbim4,
Asxl1, Ube2e1, Vps13d, Mettl22, Sucla2, Drg2, Dnaja3, Tesmin, Mcm5, Pou5f1, Ranbp3, Zc3hav1, Tceal1, Chtop, Dnajc8, Atp5if1, Pyurf, Naa15, Cspp1, Cops5, Rmi1, Hnrnpk, Syp, Trmo, Esco1,
Agl, Txndc15, Haus5, Ipo8, Gnl3l, Mtfr1, Ets1, Spg7, Ak5, Sgo2a, Nol8, Cenpp, Son, Gart, Pum2, Oasl1, Wsb1, Wasf2, Mrps7, Gga3, Smim11, Usp9x, Pgap4, Zscan18, Rpf2,
Tm2d3, Tars3, Ddx46, Sirt1, Kmt2d, Gsto2, Acads, Zfp143, Mrps35, Trim23, Trappc13, Shld3, Pclaf, Acyp2, Coa7, Rptor, Casp2, Mtln, Hap1, Klhl36, Ube2v2, Tmem135, Zmat2, Taf8, Rbm12b2,
Hnrnpm, Lemd2, Nudt17, Gtf3c6, Knl1, Kif20a, Brd8, Commd9, Setd6, Prr14l, Zfyve26, Rad51b, Pdcd2l, Eif4ebp2, Frmd4a, Celf6, Hagh, Fahd1, Armcx1, Ap3d1, Scaf8, Nup50, Dhx15, Gtf2a1, Zfp277,
Psmd8, Exosc8, Dock4, Cox6c, Alg5, Gorasp2, N4bp2, Exosc10, Yme1l1, Mastl, Fyco1, Rrn3, Tspyl4, Zc3h11a, Zbed6, Suclg2, Zc3h6, Rnf7, Psma2, Mrpl32, Uqcrb, Sf3b3, Rsrc2, Kntc1, Ramacl,
Cog4, Npc2, Isca2, Ddx4, Apc, Kat6a, Dhx30, Ccar1, Ndufs1, Eef1b2, Cdan1, Ube2s, Tmsb10, H2-DMa, Brd2, Rbm25, Nrf1, Fbxo9, Cilk1, Rbm12b1, Mocs3, Dpm1, Zfp329, Rpl13a, Cdc14a,
Zfp318, Msh2, Ccdc174, Mcc, Kidins220, Tango6, Stag1, Xtbd1, Znrf3, Tcf12, Nup35, Araf, Tfb1m, Scfd1, Casd1, Rbm14, Gm21992, Zfp207, Kansl1, Mrpl35, Clpb, Ankrd31, Rock1, Cdc42se2, Rbm4,
Zfand1, Spata31d1b, Ythdf3, Vps50, Trp53rka, Schip1, Hps5, Gtf2h1, Atpaf1, Naa20, Tial1, Ydjc, Ccdc116, Yy1, Tceanc, Pus3, Ddx25, Psmc6, Mtf2, Ints9, Hmbox1, Phkb, Mtdh, Itfg1, Ech1,
Opa1, Med13, Insig1, Gtf3c1, Galk2, Katnip, Cops2, Cep350, Saraf, Hdac6, Spink10, Fbxo38, Rpl5, H4c9, Atad2, Mrpl2, Lmo2, Klc4, Dffb, Cep104, Usp15, Whamm, Tm2d1, Rpgr, Bicd1,
Xrcc5, Rtn1, Slc20a1, Mrto4, Emc1, Bcam, Arid1a, Serinc4, Hypk, Rplp2, Rab1a, Tysnd1, Oxa1l, Zfp936, Nipbl, Cacng5, Actr8, Mcmbp, Vma12, Rpl15, Poldip2, Nras, Nkiras1, Dbt, Zswim7,
U2af1, Ttc19, Mrps18a, Srsf3, Gdi1, Rab21, Cdk5rap2, Pcif1, Lrrc57, Haus2, Zfp871, Ndufa9, Luc7l, Atxn7l1, Cops6, 2510002D24Rik, Mrpl21, Ighmbp2, Ythdf1, Wdr74, Thoc1, Iws1, Eif2b5, Sart3, Psmb1,
Iscu, Cstf1, Aurka, Mthfs, Mesd, E4f1, Acp2, Trp53rkb, Runx1t1, Rab5a, Prmt5, Mtif2, Mrps30, Kiz, Uqcrh, Taf3, Lrrc41, Rab22a, Clk4, BC049762, Stag2, Pik3r3, Setd3, Lage3, Ccnk,
Timm22, Fam161b, Coq6, Ncbp3, Ccnb1, Zc3h18, Ywhae, Tprn, Pfdn2, Nit1, Zfp266, Snw1, Gaa, Uqcc3, Tet2, Zfp81, Tmem242, Net1, Spo11, Spata31d1a, Eif4g2, Zcwpw1, Mepce, Wdr70, Map1s,
Fbxw2, Ppp2r1a, Jazf1, Gpatch8, Pim1, Fem1a, Exoc5, Ap5m1, Uqcrc1, Coa8, Bag5, Slc72a1, Wdr62, AW549877, Spock2, Tmem223, Pggt1b, Tmed4, Srfbp1, Sde2, Rnf17, Mrpl1, Garin5a, Emc10, H4c3,
Gtf2h3, Eif2b1, Dhx36, Atad2b, Tsc1, Kmt2e, Cep20, Tnfrsf19, Pdik1l, Trappc2b, Srsf1, Ncapd2, Mrpl51, Kdm1a, Elob, Tor1aip2, Tor1aip1, Mrpl9, Smarcc2, Med6, Cdca8, Adnp, Airim, Ptprn2, Ndrg3,
Crk, Rsbn1l, Patl1, Dysf, Dhps, Nubpl, Dnajc7, Yeats4, Rdx, Nhsl3, H3f3a, Endod1, Srp68, Ost4, Mphosph8, Perp, Qsox2, Hmgb2, Srrm2, Mcph1, Ints14, Atg16l2, Tssk6, Tpst1, Ndufa13,
Sltm, Mtch2, Timm21, Fbxo15, Nap1l5, Ndufa2, Ik, Mthfsl, Ap1g1, Usp47, Usp34, Slc30a7, Extl2, Drc8, Ppp6r3, Nol11, Atf4, Vcpkmt, Txnl1, Sympk, Sfswap, Foxa3, Afg1l, Tgfbrap1, AI597479,
Rsbn1, Gnpat, Fsaf1, Supt7l, Smpd4, Slc4a1ap, Coq2, Pigu, Nacc1, Calm1, Tmem200c, Tcf25, Wdr36, Map1lc3b, Dedd, Arxes2, Ubxn2a, Ssb, Spint2, Slc39a9, Erh, Uevld, Ndel1, Hmgxb4, Mtg1,
Eif2ak4, Bnip1, Ube3b, Ppil4, Magee1, Kctd10, Cdc42ep3, Anp32e, Acot2, Snx9, Ubn1, Slirp, Nrp, Ints6l, Glyr1, Dgkb, Alkbh1, Zar1, Armcx6, Zdhhc3, Klc1, Exosc7, Sav1, Commd1, Zfp638,
Ubxn7, Palm3, Morf4l2, Gpr176, Myl12a, Zcchc4, Snx2, Samhd1, Ptbp2, Med9, Psmd11, Zfp146, Cpsf4l, Hsp90aa1, Zfp292, H4c12, Gne, Gm6871, Triml2, Smc4, Rpp30, Ndufs4, Lpar6, Ift80, Gpr107,
Abhd10, Tsr2, Zfat, Safb2, Safb, Cltc, Casc3, U2af1l4, Psenen, Thrb, Spop, Prorp, Extl3, Cntrl, Vps29, Sp4, Rps29, Rad9b, Ppp1r10, Pard3, Mrps18b, Dpy19l4, Cfap43, Piga, Naxd,
Kdm6a, Xk, Jtb, Ss18, Srsf7, Pycr3, Pex19, Chrac1, Champ1, Tmem17, Ndufa6, Dpagt1, Dmrtb1, Arpc2, Sirt2, Ppp1r8, Nfkbib, Clcn4, Chchd1, Srcap, Pcbp1, Pitpnb, Mdp1, Cnot10, Zfp189,
Nup188, Nudt19, Mrpl50, Hnrnpa3, Gid8, Dolk, Dido1, 9530068E07Rik, Zfp606, Ube2j2, Timm50, Sugt1, Mdc1, Eef1a1, Zpr1, Slmap, Ppm1g, H2bc18, Gtf3c3, Gatb, Fitm2, Sptssa, Psmd1, Mtmr10, Arid4a,
Usp31, Tubd1, Tmem51, Rps6kb1, Rhbdd3, Ewsr1, Donson, Zmym2, Zfp91, Tmx2, Med19, Lpxn, Dele1, Sprtn, Rad23a, Hemk2, Mrps31, Marchf7, Exoc8, Cdv3, P2rx7, Lin9, Lin54, Hoxb5, Dera,
Triap1, Pelp1, Nrde2, H2bc6, Gatc, Pskh1, Dusp3, Dohh, Zfp985, Tmco1, Tlk1, Rbm12, Pfdn1, Map3k4, Cpne1, Mrpl45, H3c7, H2bc9, Ube2k, Smim14, Rpl10l, Naa16, Blmh, Ufl1, Tpgs1,
Rpap2, Ppp4r3a, Pdhx, Parp11, H4c1, Glmn, Dach2, Ctnnb1, Bud13, Apip, Unc13b, Ubn2, Syncrip, Rlim, Faim, Cenpt, Taf7l2, Zmym5, Polr1f, Prps1, Pomt1, Pak2, Nme1, L3mbtl2, Hibch,
Xndc1, Usp32, Rnf121, Mvk, Mmab, Farsa, Heatr5a, Cd164, Klhl15, Ginm1, Fbxo11, Ergic2, Aldh1a3, Zfp532, Rad23b, Pnn, Pias1, Septin2, Pcm1, Ogfod1, Nudt21, Lsm1, Krt86, Hdlbp, H4c11,
Bag4, Angel1, Snx6, Slc6a16, Phf5a, Hnrnph1, Ensa, Banp, Aco2, 5730455P16Rik, Ranbp6, Orc4, Mbd5, Klhl20, Hsf1, Bop1, Dnaaf9, Snx5, Sf3b4, Ndufb1, Mrpl22, Mgme1, Nopchap1, Cpsf2, Xpc,
Smpdl3b, Lsm3, Kat8, Tvp23b, Rrp15, Otud6a, Sfxn1, Serpine1, Htatsf1, Zfp982, Tcf4, Man1a2, Enkd1, Chpt1, 4933405L10Rik, Tcp1, Mrpl18, Mfn2, Brpf3, Atp13a1, Tra2a, Taf9b, Man2c1, Gpr180, Amotl2,
Yod1, Rusf1, Rab7, Mrps18c, Hmgcl, Helq, Desi2, Bdnf, Zc3hc1, Tnrc6c, Surf6, Serinc5, Itch, Siah1a, Nppb, Heatr6, H2bc4, H2ac6, Gm2832, Fignl1, Trip4, Slc6a11, Selenof, Rbbp9, Hs2st1,
Ddx52, Wdr33, Vhl, Ptk2, Gosr1, Gmeb2, Flna, Tmed5, Ell2, Ccdc18, Rdh14, Leprot, Pafah1b1, Mrs2, Tsga10, Sarnp, Pcgf1, Ormdl2, Zfp62, Rad51ap1, Pigh, Mylip, Ferry3, Txlng, Snrnp70,
Sack1d, Dars2, Atp5mg, Abl2, Zfp346, Wdr4, Ntf3, Ctc1, Chmp7, Tax1bp3, Spred1, Rad21, H4c6, Fam162a, Emc6, Mix23, Atxn7l2, Atp6v0c, Xrcc2, Tmem126b, Thoc3, Tex26, Sugct, Mplkip, Mmadhc,
Mettl25, Leo1, Ehhadh, Dnajc11, Ccdc59, Slc9d1, Tfrc, Rbm3, Rabepk, Polr1e, Lin7a, Dcun1d2, Dcp1a, Cd55, Sp3, Pcdhga8, Lin52, Klhl40, Atp6v0b, Aldh6a1, Zfp869, Ube2g1, Smarca5, Selenot, Pcf11,
Slc25a3, Tyw1, Pabir1, Trappc8, Fbxo3, 4931422A03Rik, Zfp980, Vps33a, Trappc6b, Stmn2, Ppp1r7, Pip4k2b, Pask, Bcas2, Zc3hav1l, Wipf2, Snx13, Qtrt1, H3c6, Dcp1b, Atp6v0a1, Zfp687, Zfp119a, Ctdp1, Cdc23
